STAM2
Homo sapiens, Harmonizome dataset Pathway Commons Protein-Protein Interactions

signal transducing adaptor molecule (SH3 domain and ITAM motif) 2. The protein encoded by this gene is closely related to STAM, an adaptor protein involved in the downstream signaling of cytokine receptors, both of which contain a SH3 domain and the immunoreceptor tyrosine-based activation motif (ITAM). Similar to STAM, this protein acts downstream of JAK kinases, and is phosphorylated in response to cytokine stimulation. This protein and STAM thus are thought to exhibit compensatory effects on the signaling pathway downstream of JAK kinases upon cytokine stimulation. [provided by RefSeq, Jul 2008] (NCBI Entrez Gene Database, 10254)

Link: http://www.ncbi.nlm.nih.gov/gene/10254
Set type: interacting protein
Association: protein-protein associations from low-throughput or high-throughput protein-protein interaction data
Measurement: association by data aggregation

Genes (45):
- ACTN1 (actinin alpha 1)
- ATXN1 (ataxin 1)
- CBX5 (chromobox 5)
- DAZAP2 (DAZ associated protein 2)
- DCAF8 (DDB1 and CUL4 associated factor 8)
- EGFR (epidermal growth factor receptor)
- ENTREP1 (endosomal transmembrane epsin interactor 1)
- EPS15 (epidermal growth factor receptor pathway substrate 15)
- HGS (hepatocyte growth factor-regulated tyrosine kinase substrate)
- HNF4A (hepatocyte nuclear factor 4 alpha)
- ITCH (itchy E3 ubiquitin protein ligase)
- JAK1 (Janus kinase 1)
- JAK2 (Janus kinase 2)
- JAK3 (Janus kinase 3)
- KIF15 (kinesin family member 15)
- KRT8 (keratin 8)
- L3MBTL2 (L3MBTL histone methyl-lysine binding protein 2)
- LCP2 (lymphocyte cytosolic protein 2)
- NAPA (NSF attachment protein alpha)
- PHF10 (PHD finger protein 10)
- PTPN1 (protein tyrosine phosphatase non-receptor type 1)
- PTPN23 (protein tyrosine phosphatase non-receptor type 23)
- RIN1 (Ras and Rab interactor 1)
- RNF11 (ring finger protein 11)
- SEC13 (SEC13 homolog, nuclear pore and COPII component)
- SEC31A (SEC31 homolog A, COPII component)
- SF3A3 (splicing factor 3a subunit 3)
- SH3KBP1 (SH3 domain containing kinase binding protein 1)
- SRP19 (signal recognition particle 19)
- SRSF5 (serine and arginine rich splicing factor 5)
- STAM (signal transducing adaptor molecule)
- STAMBP (STAM binding protein)
- TYK2 (tyrosine kinase 2)
- UBA52 (ubiquitin A-52 residue ribosomal protein fusion product 1)
- UBC (ubiquitin C)
- UBE2D1 (ubiquitin conjugating enzyme E2 D1)
- UBE2D2 (ubiquitin conjugating enzyme E2 D2)
- UBE2D3 (ubiquitin conjugating enzyme E2 D3)
- UBE2H (ubiquitin conjugating enzyme E2 H)
- UBQLN1 (ubiquilin 1)
- UBQLN4 (ubiquilin 4)
- USP8 (ubiquitin specific peptidase 8)
- VCP (valosin containing protein)
- XRN1 (5'-3' exoribonuclease 1)
- ZFYVE9 (zinc finger FYVE-type containing 9)
